Organism: Drosophila melanogaster
Source: Alliance of Genome Resources disease annotations
Evidence codes: IEA electronic annotation

Associated genes (2):
- sima (similar): marker via orthology, IEA based on HIF1A (Hsa)
- Sod2 (Superoxide dismutase 2 (Mn)): marker via orthology, IEA based on SOD2 (Hsa)

Disease: mycosis fungoides
A chronic, malignant T-cell lymphoma of the skin. In the late stages, the LYMPH NODES and viscera are affected.
Identifier: DOID:8691
Synonyms: MF; mycosis fungoides lymphoma
Parent terms: is a primary cutaneous T-cell non-Hodgkin lymphoma
